g-protein-coupled
Homo sapiens, Harmonizome dataset Phosphosite Textmining Biological Term Annotations

Set type: biological term
Association: protein-biological term associations by occurrence of biological term in abstracts of publications describing phosphosite on protein
Measurement: association by text-mining

Genes (112):
IRS1, MAPK1, ATM, GRK1, SRC, FOXO1, ATP1A1, CFL1, ESR1, ADRB2, PRKD2, NOS3, GABRB1, GRK2, NFKBIA, TRPV1, PPP1R14A, PDGFRB, NTSR2, PJA2, HDAC5, CRHR1, LGR5, CCDC88A, MAPK14,
AP2B1, PTGER4, CAMK2A, GRIA1, MAPK3, S1PR1, PEBP1, GPR15, MDM2, OPRK1, LTB4R, ARRB1, MARCKS, CHRM2, CTNND1, TUBB3, NEDD4, AP2M1, F2R, GPSM3, ADAM17, JAK2, PTK2B, CNR1, RPS6KA5,
EZR, GLI1, CLTB, SSTR2, SNCA, CYSLTR1, FPR1, TNNI3, BAD, H2AX, PRKD1, TRPV4, RGS16, C5AR2, RPS6KB1, EGFR, GABBR1, CREB1, ADRA2A, PRKAA1, RHO, AKT1, MAP3K11, ACACA, STAT5B,
GIT1, OPRD1, PXN, FPR2, PITPNA, TRHR, PRKCD, TRPM8, OPRM1, CCKBR, AVPR2, LIMK1, TP53, PPP1R1B, MAPK9, AGTR1, DVL2, PDE6G, MC4R, GSK3B, C5AR1, PTK2, HDAC7, HCRTR1, KCNK2,
ROR2, STAT3, TBXA2R, CXCR4, DRD4, GABRB3, MYL12B, GRM1, LRP6, TUBB, YAP1, GSK3A
